# plus-end kinesin complex

Organism: Homo sapiens
Source: Gene Ontology annotations
Aspect: cellular component
Evidence codes: IDA direct assay; TAS traceable author statement

Any complex that includes a dimer of molecules from the kinesin superfamily and any associated proteins, and moves towards the plus end of a microtubule.

Genes annotated directly (3):
- BORCS5 (BLOC-1 related complex subunit 5): colocalizes with, IDA PMID:25898167
- KIF15 (kinesin family member 15): part of, TAS PMID:10878014
- KIF3B (kinesin family member 3B): part of, TAS PMID:7559760

Identifier: GO:0005873
Parent terms: is a kinesin complex
